Organism: Homo sapiens
Source: Enrichr library Elsevier Pathway Collection
Set type: genes taking part in a curated pathway
Resource: http://www.transgene.ru/disease-pathways/

Genes (9):
DNMT1 DNMT3A DNMT3B MBD1 MBD3 MIR29A MIR29B1 MIR29B2 MIR29C

Gene set: Proteins with Altered Expression in Cancer-Associated DNA Methylation
